Relations of Homo sapiens NBPF3 in curated interaction databases, through Pathway Commons

NBPF3 interacts with APP (BioGRID) [PMID 21832049]; EWSR1 (IntAct/BioGRID) [PMID 16189514]; HNF4A (BIND) [PMID 14988562]; NBPF1 (IntAct/BioGRID) [PMID 26186194, 28514442, 33961781]; SRSF1 (IntAct) [PMID 19116412]; TSEN15 (IntAct/BioGRID) [PMID 16189514]; VIRMA (BioGRID) [PMID 29507755].